branchiooculofacial syndrome
Homo sapiens, GenCC gene-disease validity submissions

Identifier: MONDO:0007235

Genes (1):
- TFAP2A (transcription factor AP-2 alpha): strong (autosomal dominant, Labcorp Genetics (formerly Invitae)) PMID:8622766 PMID:20150232; supportive (autosomal dominant, Orphanet) PMID:18423521 PMID:21634087; strong (autosomal dominant, PanelApp Australia) PMID:21204207 PMID:21539471; definitive (autosomal dominant, G2P) PMID:31490282
